Set: latent
Species: Homo sapiens
Database: Harmonizome dataset GeneRIF Biological Term Annotations
Set type: biological term
Association: gene-biological term associations from literature-supported statements describing functions of genes
Measurement: association by literature curation

Genes (169):
ABCC1, ADGRB1, AICDA, AKT1, APOE, APP, ATRX, B3GAT1, BCL3, BIRC5, CCL17, CCL2, CCL22, CCL3, CCL4, CCL8, CCN2, CCNT1, CCT7, CD4, CD40, CD40LG, CD99, CDKN1B, CDKN2A,
CEBPA, CFH, COMT, CPE, CRTC2, CST7, CTCF, CTLA4, CTSB, CXCL10, CXCR4, DAXX, DDR1, DIXDC1, DNMT1, DRD4, E2F1, EGFR, EHMT2, ETS1, EZH2, F7, FABP3, FAS, FASN,
FBN1, FCGR2A, FOXO1, FOXP3, FURIN, GAD2, GATA1, GATA2, GPR132, GTF2I, HDAC1, HDAC4, HIF1A, HLA-A, HLA-B, HLA-DQB1, HLA-DRB1, HMGA2, HNRNPK, HPSE, HSP90B1, HSPG2, IFI16, IFNA1, IFNG,
IGF2R, IL10, IL1B, IL2, IL21, IL23A, IL4, IRF7, ITGAV, ITGB3, ITGB5, JAK2, JUN, KCNJ2, KLK3, KLRG1, KPNA1, LDLR, LRRC32, LTBP1, LTBP2, LTBP3, LTBP4, MCL1, MICA,
MIR146A, MIR155, MIR200B, MIR429, MIR92A1, MMP14, MSTN, MTOR, NFKB1, NFKBIA, NFKBIZ, NFYA, NRP1, PAX2, PCSK5, PLAU, PLAUR, PLG, PML, PTEN, PTPRC, PTTG1, RASSF1, RB1, RBPJ,
RELA, RHBDF1, RHD, SERPINC1, SERPINE1, SERPING1, SERPINI1, SFTPA1, SFTPC, SLAMF1, SLC11A1, SLC6A3, SLC6A4, SMAD5, SMPD1, SOCS1, SPON1, SSTR5, STAT1, STAT2, STAT3, STX3, SUMO4, SYK, TAF5L,
TCF7L2, TGFB1, TGFB2, TGFBI, TGM2, THBD, THBS1, THY1, TLR5, TLR7, TNF, TP53, TRAF2, TRAF3, TRPC4AP, USF1, USF2, USP7, VWF
